Organism: Homo sapiens
Source: Harmonizome dataset HMDB Metabolites of Enzymes
Set type: metabolite
Association: protein-metabolite associations by manual literature curation
Measurement: association by literature curation

Genes (18):
GUSB, UGT1A1, UGT1A10, UGT1A3, UGT1A4, UGT1A5, UGT1A6, UGT1A7, UGT1A8, UGT1A9, UGT2A1, UGT2A3, UGT2B11, UGT2B15, UGT2B17, UGT2B28, UGT2B4, UGT2B7

Gene set: Tyramine glucuronide
Link: http://www.hmdb.ca/metabolites/HMDB10328
